Organism: Sus scrofa
Source: Gene Ontology annotations
Aspect: biological process
Evidence codes: IEA electronic annotation

Genes annotated directly (1):
- PPTC7 (protein phosphatase targeting COQ7): involved in, IEA

GO term: positive regulation of ubiquinone biosynthetic process
Any process that activates or increases the frequency, rate or extent of ubiquinone biosynthetic process.
Identifier: GO:1904775
Synonyms: positive regulation of coenzyme Q biosynthesis; positive regulation of coenzyme Q biosynthetic process; positive regulation of ubiquinone anabolism; positive regulation of ubiquinone biosynthesis; positive regulation of ubiquinone formation; positive regulation of ubiquinone synthesis
Parent terms: is a positive regulation of biosynthetic process; is a regulation of ubiquinone biosynthetic process; is a positive regulation of small molecule metabolic process
Regulates: positively regulates ubiquinone biosynthetic process
